nephron development
Xenopus laevis, Gene Ontology annotations

The process whose specific outcome is the progression of the nephron over time, from its formation to the mature structure. A nephron is the functional unit of the kidney.

Identifier: GO:0072006
Parent terms: is a animal gross anatomical part developmental process; part of kidney development
Child terms with annotated genes: glomerulus development (1); pronephric nephron development (15); nephron epithelium development (22); nephron morphogenesis (13); proximal/distal pattern formation involved in nephron development (6); metanephric nephron development (4)
Aspect: biological process
Evidence codes: ISS sequence or structural similarity

Genes annotated directly (1):
- nup85.L (nucleoporin 85kDa L homeolog): acts upstream of or within, ISS

Further genes annotated to more specific terms (22):
invs.L, hey1.S, tcf21.L, sall1.L, tfap2b.L, fgf1.L, gdnf.L, irx3.L, lmx1b.S, zfp36l2.L, irx1.S, fzd8.L, mecom.S, wnt4.L, wt1.S, sall4.L, pax8.L, pdzk1ip1.S, irx1.L, ube2d4.L, lhx1.L, sall1.S
